Organism: Rattus norvegicus
Source: Alliance of Genome Resources disease annotations
Evidence codes: IEA electronic annotation

Associated genes (7):
- Gcshl1: implicated via orthology, IEA based on GCV3 (Sce)
- Slc6a9 (solute carrier family 6 member 9): implicated via orthology, IEA based on SLC6A9 (Hsa), Slc6a9 (Mmu)
- Gcsh: implicated via orthology, IEA based on GCV3 (Sce)
- Gldc: implicated via orthology, IEA based on GLDC (Hsa), Gldc (Dme), Gldc (Mmu), gldc (Dre)
- Lipt2 (lipoyl(octanoyl) transferase 2): implicated via orthology, IEA based on LIP2 (Sce)
- Amt-ps1 (aminomethyltransferase, pseudogene 1): implicated via orthology, IEA based on AMT (Hsa)
- Amt (aminomethyltransferase): implicated via orthology, IEA based on AMT (Hsa)

Further genes annotated to more specific terms (1):
- Bola3 (bolA family member 3)

Disease: glycine encephalopathy
An amino acid metabolic disorder that involves abnormally high levels of the amino acid glycine in bodily fluids and tissues.
Identifier: DOID:9268
Synonyms: GCE; glycine encephalopathies; NKH; non ketotic hyperglycinemia; nonketotic hyperglycinemia; non-ketotic hyperglycinemias
Parent terms: is a autosomal recessive disease; is a Metabolic Brain Diseases, Inborn; is a amino acid metabolic disorder
Child terms with annotated genes: glycine encephalopathy 2 (2); glycine encephalopathy 1 (1); multiple mitochondrial dysfunctions syndrome 2 (1)
